Phenotype: enlarged uterine horn
Species: Mus musculus
Database: Mouse Genome Informatics, Mammalian Phenotype annotations of single-gene genotypes
Description: increased size of the uterine horn
Identifier: MP:0011873
Synonyms: enlarged metral horn; increased uterine horn size
Parent terms: is a abnormal uterine horn morphology

Genes whose perturbation gives this phenotype (1):
- Igf2r (insulin-like growth factor 2 receptor): Igf2r<tm1.1(IGF2R)Arte>/Igf2r<+> PMID:23468951
